# mmu-miR-200b-3p

Organism: Mus musculus
Source: Enrichr library miRTarBase 2017
Set type: experimentally supported targets of a microRNA
Resource: http://mirtarbase.mbc.nctu.edu.tw/

Genes (30):
- App (amyloid beta precursor protein)
- Senp5 (SUMO/sentrin specific peptidase 5)
- Plxnc1 (plexin C1)
- St3gal2 (ST3 beta-galactoside alpha-2,3-sialyltransferase 2)
- Map2 (microtubule-associated protein 2)
- Cradd (CASP2 and RIPK1 domain containing adaptor with death domain)
- Ikzf5 (IKAROS family zinc finger 5)
- H1f3 (H1.3 linker histone, cluster member)
- Mgat3 (mannoside acetylglucosaminyltransferase 3)
- Mphosph9 (M-phase phosphoprotein 9)
- Rassf10 (Ras association (RalGDS/AF-6) domain family (N-terminal) member 10)
- Flt1 (FMS-like tyrosine kinase 1)
- Cited2 (Cbp/p300-interacting transactivator, with Glu/Asp-rich carboxy-terminal domain, 2)
- Dcx (doublecortin)
- Mapk14 (mitogen-activated protein kinase 14)
- Rdh10 (retinol dehydrogenase 10 (all-trans))
- Suz12 (SUZ12 polycomb repressive complex 2 subunit)
- Pkib (protein kinase inhibitor beta, cAMP dependent, testis specific)
- Mtf2 (metal response element binding transcription factor 2)
- Rnf166 (ring finger protein 166)
- Jun (Jun proto-oncogene, AP-1 transcription factor subunit)
- Sh2d4a (SH2 domain containing 4A)
- Pafah1b1 (platelet-activating factor acetylhydrolase, isoform 1b, subunit 1)
- Ogfod1 (2-oxoglutarate and iron-dependent oxygenase domain containing 1)
- Zeb1 (zinc finger E-box binding homeobox 1)
- Zfpm2 (zinc finger protein, multitype 2)
- Bri3bp (Bri3 binding protein)
- Pkd1 (polycystin 1, transient receptor potential channel interacting)
- COMMD3-BMI1
- Zeb2 (zinc finger E-box binding homeobox 2)
